Organism: Homo sapiens
Source: Harmonizome dataset HMDB Metabolites of Enzymes
Set type: metabolite
Association: protein-metabolite associations by manual literature curation
Measurement: association by literature curation

Genes (77):
- ABCB4 (ATP binding cassette subfamily B member 4)
- APOA5 (apolipoprotein A5)
- ARFGAP1 (ARF GTPase activating protein 1)
- ATP10A (ATPase phospholipid transporting 10A (putative))
- ATP10B (ATPase phospholipid transporting 10B (putative))
- ATP10D (ATPase phospholipid transporting 10D (putative))
- ATP11A (ATPase phospholipid transporting 11A)
- ATP11B (ATPase phospholipid transporting 11B (putative))
- ATP11C (ATPase phospholipid transporting 11C (ATP11C blood group))
- ATP8A1 (ATPase phospholipid transporting 8A1)
- ATP8A2 (ATPase phospholipid transporting 8A2)
- ATP8B1 (ATPase phospholipid transporting 8B1)
- ATP8B2 (ATPase phospholipid transporting 8B2)
- ATP8B3 (ATPase phospholipid transporting 8B3)
- ATP8B4 (ATPase phospholipid transporting 8B4 (putative))
- ATP9A (ATPase phospholipid transporting 9A)
- BDH1 (3-hydroxybutyrate dehydrogenase 1)
- CEPT1 (choline/ethanolamine phosphotransferase 1)
- CHKA (choline kinase alpha)
- CHPT1 (choline phosphotransferase 1)
- CLC (Charcot-Leyden crystal galectin)
- LCAT (lecithin-cholesterol acyltransferase)
- LPCAT1 (lysophosphatidylcholine acyltransferase 1)
- LPCAT2 (lysophosphatidylcholine acyltransferase 2)
- LPCAT3 (lysophosphatidylcholine acyltransferase 3)
- LRAT (lecithin retinol acyltransferase)
- LYPLA1 (lysophospholipase 1)
- LYPLA2 (lysophospholipase 2)
- MOGAT2 (monoacylglycerol O-acyltransferase 2)
- PCTP (phosphatidylcholine transfer protein)
- PCYT1A (phosphate cytidylyltransferase 1A, choline)
- PCYT1B (phosphate cytidylyltransferase 1B, choline)
- PEBP1 (phosphatidylethanolamine binding protein 1)
- PEBP4 (phosphatidylethanolamine binding protein 4)
- PEMT (phosphatidylethanolamine N-methyltransferase)
- PITPNA (phosphatidylinositol transfer protein alpha)
- PITPNB (phosphatidylinositol transfer protein beta)
- PITPNM1 (phosphatidylinositol transfer protein membrane associated 1)
- PITPNM2 (phosphatidylinositol transfer protein membrane associated 2)
- PITPNM3 (PITPNM family member 3)
- PLA2G10 (phospholipase A2 group X)
- PLA2G12A (phospholipase A2 group XIIA)
- PLA2G12B (phospholipase A2 group XIIB)
- PLA2G15 (phospholipase A2 group XV)
- PLA2G1B (phospholipase A2 group IB)
- PLA2G2A (phospholipase A2 group IIA)
- PLA2G2C (phospholipase A2 group IIC)
- PLA2G2D (phospholipase A2 group IID)
- PLA2G2E (phospholipase A2 group IIE)
- PLA2G2F (phospholipase A2 group IIF)
- PLA2G3 (phospholipase A2 group III)
- PLA2G4A (phospholipase A2 group IVA)
- PLA2G4B (phospholipase A2 group IVB)
- PLA2G4C (phospholipase A2 group IVC)
- PLA2G4D (phospholipase A2 group IVD)
- PLA2G4E (phospholipase A2 group IVE)
- PLA2G4F (phospholipase A2 group IVF)
- PLA2G5 (phospholipase A2 group V)
- PLA2G6 (phospholipase A2 group VI)
- PLB1 (phospholipase B1)
- PLCD3 (phospholipase C delta 3)
- PLD1 (phospholipase D1)
- PLD2 (phospholipase D2)
- PLD3 (phospholipase D family member 3)
- PLD4 (phospholipase D family member 4)
- PLD6 (phospholipase D family member 6)
- PLSCR1 (phospholipid scramblase 1)
- PLSCR2 (phospholipid scramblase 2)
- PLSCR3 (phospholipid scramblase 3)
- PLSCR4 (phospholipid scramblase 4)
- PLSCR5 (phospholipid scramblase family member 5)
- PLTP (phospholipid transfer protein)
- PNPLA6 (patatin like domain 6, lysophospholipase)
- PTDSS1 (phosphatidylserine synthase 1)
- SCGB1A1 (secretoglobin family 1A member 1)
- SGMS1 (sphingomyelin synthase 1)
- SGMS2 (sphingomyelin synthase 2)

Set: PC(20:2(11Z,14Z)/18:1(9Z))
Link: http://www.hmdb.ca/metabolites/HMDB08335
